Organism: Homo sapiens
Source: miEAA, NPInter mature

microRNAs (5):
- hsa-miR-320b
- hsa-miR-6866-3p
- hsa-miR-320d
- hsa-miR-320c
- hsa-miR-4429

microRNA set: NONHSAG054270
